negative regulation of programmed cell death (GO:0043069)
Danio rerio, FishEnrichr library GO Biological Process 2018

Set type: genes annotated to a Gene Ontology biological process

Genes (51):
aamdc, akt2, bcl2l1, bcl2l10, crx, ddt, epha3, epha4a, epha4b, epha4l, epha6, epha7, epha8, gata1a, hgfa, LOC795526, ltk, musk, naa35, naa38, pimr110, pimr112, pimr113, pimr115, pimr117,
pimr118, pimr119, pimr120, pimr123, pimr124, pimr127, pimr128, pimr129, pimr131, pimr132, pimr133, pimr134, pimr139, pimr92, pimr93, pimr95, psenen, ptk2aa, si:dkey-248f6, si:dkey-93l1, slc2a1a, tek, vip, vipb, wt1a,
wt1b
